Organism: Homo sapiens
Source: Harmonizome dataset HMDB Metabolites of Enzymes
Set type: metabolite
Association: protein-metabolite associations by manual literature curation
Measurement: association by literature curation

Genes (34):
SLC27A1 CPT1B CES1 APOC3 PNPLA4 CPT1A MOGAT1 DGAT2 PLB1 APOB CETP DGAT1 LPL LIPG LIPF MTTP LIPC PNLIPRP1 CPT2 LIPA MGLL PNLIPRP2 MOGAT3 APOA4 APOA1
APOE CD36 MOGAT2 CEL PNLIP PNPLA3 P4HB LIPE APOA5

Set: TG(20:3n6/20:4(5Z,8Z,11Z,14Z)/22:6(4Z,7Z,10Z,13Z,16Z,19Z))
Link: http://www.hmdb.ca/metabolites/HMDB53891
